Gene list: thermogenesis
Species: Homo sapiens
Database: Harmonizome dataset GeneRIF Biological Term Annotations
Set type: biological term
Association: gene-biological term associations from literature-supported statements describing functions of genes
Measurement: association by literature curation

Genes (13):
- ROCK1 (Rho associated coiled-coil containing protein kinase 1)
- INSR (insulin receptor)
- CEBPB (CCAAT enhancer binding protein beta)
- UCP3 (uncoupling protein 3)
- TRPV1 (transient receptor potential cation channel subfamily V member 1)
- MFSD2B (MFSD2 lysolipid transporter B, sphingolipid)
- RHOA (ras homolog family member A)
- PRKG1 (protein kinase cGMP-dependent 1)
- FGF21 (fibroblast growth factor 21)
- UCP1 (uncoupling protein 1)
- MFSD2A (MFSD2 lysolipid transporter A, lysophospholipid)
- LEP (leptin)
- SERTAD2 (SERTA domain containing 2)
